# positive regulation of penile erection

Organism: Homo sapiens
Source: Gene Ontology annotations
Aspect: biological process
Evidence codes: IEA electronic annotation

Any process that increases the rate, frequency or extent of penile erection. Penile erection is the hardening, enlarging and rising of the penis which often occurs in the sexually aroused male and enables sexual intercourse. Achieved by increased inflow of blood into the vessels of erectile tissue, and decreased outflow.

Genes annotated directly (3):
- EDNRB (endothelin receptor type B): involved in, IEA
- P2RY1 (purinergic receptor P2Y1): involved in, IEA
- OXT (oxytocin/neurophysin I prepropeptide): involved in, IEA

Identifier: GO:0060406
Parent terms: is a positive regulation of multicellular organismal process; is a regulation of penile erection; is a positive regulation of reproductive process
Regulates: positively regulates penile erection
